microRNA set: Col4a1
Species: Rattus norvegicus
Database: miEAA, miRTarBase mature

microRNAs (1):
rno-miR-29b-3p
